Transcription factor: IKZF1 (IKAROS family zinc finger 1)
Species: Homo sapiens
Database: ChEA3 tissue library, lymphatic
Content: genes co-expressed with the factor in samples of this tissue

Co-expressed genes (300):
KCNA3, TRAV23DV6, ETS1, EPB41, KANSL1, FNBP1, TRAV29DV5, SEPTIN6, FYB1, TRAV12-3, PTPRC, RBM33, TRAV36DV7, ZBTB25, TRAV41, MSL2, TMEM131L, TRAV26-1, GLCCI1, EDEM1, ATXN7L1, SLAIN1, TRAT1, CAMK4, PHC3,
TRAV39, P2RY10, SYNRG, PHF12, SIK3, ATXN7, CD3G, WIPF1, ELF1, RSBN1, TRBV29-1, CDC42SE2, BCL11B, TRBC2, PPP2R5C, RASGRP1, HELB, LY75, RFX7, TRAV10, TRAV38-1, TRAV26-2, SLC7A6, TRBV20-1, CD5,
TRBV19, SIN3A, CD28, CNOT6L, CRLF3, STAT5A, CCDC66, TRAV19, GFI1, SP4, TRAV22, TRBV5-6, KDM2A, TRBV6-6, TAB2, ZNF655, EMSY, SPOCK2, KMT2A, SELL, RFFL, TRBV6-2, BICRAL, CYTH1, UBASH3A,
DGKA, BIRC3, ZBTB14, TRAV14DV4, CYLD, SP1, CEP85L, BAZ2A, KAT6A, TRBV12-3, PCNX2, ITPKB, THEMIS, FAM78A, ZBTB11, TRBV9, DDX6, KDM3A, MTMR1, TRBV7-1, TRAV12-1, GNA13, SETD2, CXCR4, CLEC2D,
CD3E, MSL3, NR3C1, CASP8, KDM4C, TRBV15, EEIG1, DGKE, PGBD4P1, CCR4, TRAV38-2DV8, ITK, PIAS1, ARID1A, EDAR, ZBTB18, MAGOH2P, TNFSF8, SFI1, CCDC88C, TRBV2, CDKN1B, CASP2, FNBP4, DOCK11,
CXorf38, TESPA1, TRAF1, BACH2, ZC3H12D, TRBV7-7, ANKHD1-EIF4EBP3, BICDL1, GATAD2B, PAG1, TRBV5-5, TRAPPC10, TRBV5-1, TATDN2, TRBV24-1, CYFIP2, PUM2, HIPK1, FOXP3, ADORA2A, EIF4EP1, TRBV13, PDE7A, KRT18P39, RAB39B,
PRRC2C, MDM4, TRAV18, NDST2, JARID2, LINS1, GPR155, SLC7A6OS, NCOA1, IGHV3-36, RASSF5, CCR7, TRBV23-1, JAK3, ANKHD1, CHD2, SERTAD2, P2RY8, TRBV7-9, IRAK4, HIVEP2, SLFN5, TCAF2, SIDT1, WDR33,
TRAV20, CREBBP, TLE4, ZFC3H1, CTD-2207O23.3, MTERF4, TRAV40, GCNT4, DUSP16, TRAV8-4, BRD10, ZBTB24, LYST, CEP120, ZNF101, TRBV6-1, QRICH1, TRAJ55, BPTF, SNRNP200, TRAV21, TRAV24, MSI2, TRBV25-1, SNX20,
TRBV30, TTC7A, ZNF548, MADD, KMT2E, NUP210, DIDO1, CEP135, HMGN1P2, GOLGA2P5, XRN1, ZSCAN25, CTCF, PLCL1, RHOH, USP7, TRAV3, PCF11, RNF44, TRAV27, EVI2B, TUT4, OGT, C12orf42, PRDM2,
TRBV4-2, CHD1, KDM3B, TRAJ25, ZNF430, MPHOSPH8, TRAV25, CRKL, ARL4C, RBL2, TRAV8-6, CEP350, NIN, TNRC6C, NPAT, DENND1C, TRAV35, FAM117B, ZNF236, SATB1, DYRK1A, GPATCH8, PABPC1, SECISBP2, CCSER2,
ARID2, SCAI, CNOT1, MECP2, TRAF3IP3, TRAV8-1, TRAV17, FAM106A, TRAV2, TRAV13-2, SERPINB2, ARAP2, NIPBL, PHF8, GRAP2, POGZ, SMCR8, PRPF8, DOCK8, PASK, PHF3, TRRAP, AMPD3, MAL, CNTRL,
RESF1, EVI2A, PPP4R3A, CEP97, TAF4B, GPR183, TRBV5-4, TRAJ51, GVINP1, SMAP2, SFMBT1, BRWD3, SARAF, PPTC7, PAXIP1, TRAV30, LAPTM5, ZHX2, GGA3, USF3, NEMP2, IKZF5, TRAV6, DCAF17, CBL
